excretory cell
Caenorhabditis briggsae, WormBase anatomy annotations

H-shaped cell associated with the excretory system, largest cell in C. elegans.

Identifier: WBbt:0005812
Parent terms: is a Cell; part of excretory system
Child terms with annotated genes: excretory canal (2)

Genes expressed here (1):
- CBG00078 (Protein CBG00078): WBPaper00028961

Further genes annotated to more specific terms (2):
- Cbr-pgp-3 (Protein CBR-PGP-3)
- Cbr-cft-1 (Protein CBR-CFT-1)
